# Ets97D (Ets at 97D)

Organism: Drosophila melanogaster
Source: TFLink, small- and large-scale evidence

Targets (178):
RpL24, apolpp, RpL23A, RpL10, sta, CG6592, RpS7, RpL13A, CG14762, mts, RpS21, RpS15Aa, Zyx, RpLP2, CG13531, RpL34b, Ten-a, RpL23, tzn, CG13743, CG12929-RB, RpL10Ab, lobo, sick, CheA56a,
Sox102F, RpS12, CG11076, RpL34a, Regnase-1, RpL38, vig2, RpL27A, CG43850, Neos, RpL18, ORF1, CG16956, RpL13, CG2059, Atxn7, CG6602, fs(2)ltoPP43-RA, eEF1alpha1, CycB, CG5946, RpS16, CaMKII, fs(2)ltoPP43, CG12929-RA,
eEF5, CG31886, Actbeta, CG31998-RA, CG8320, sp3, Dhdds, CG4596, CG10057, CG1677, CG8079, goe, l(2)not2, CG11597, mRpL41, Rok, Myd88, chn, ppk29, fs(2)ltoPP43-RB, PlexB, Adsl, RpL17, RpS5a, Alg3,
CG10859, RpS28b, CG4294, CG31998, CG12929, Hsp83, Spec2, CG32017, RpLP1, plexA-RB, plu, CG7110, Rack1, RpL28, Pex11, CG3698, stl, Kap-alpha3, anne, Anp, mask, eIF1, PlexA, wls, Son,
CG32100, Ip259, inc, RpS11, CG11844-RB, CG30122, Nacalpha, CG16956-RA, Trmt61, Spase22-23, Nup37, CG14762-RA, TTLL5, RpS18, msn, CG42784, RpL19, RpL36, Ripalpha, CG7130, RpS26, CG3776, cpo, RpL30, bgcn,
Mybbp1A, Cadps, CG17490, Rap2l, RpL4, RpL37-1, RpLP0, jp, app, RpS27A, RpL39, Adck5, RpS23, CG8908, l(1)G0320, Dph4, CG3104, RpS27, RpS19a, Sec22, CG11597-RA, Chchd2, RpL41, RpL14, RpS10b,
RpS14a, CG8132, Nelf-E, RpL8, eEF1gamma, Shc, CG15747, Dref, BCAS2, RpL31, RpL22, CG14965, RpS14b, Boot, CG30122-RB, RpS25, RpL7, Fdh, RpL5, Rif1, ATPsynbeta, Kif3C, CG4820, lace, p53,
NaCP60E, CG15118, ey
